Organism: Mus musculus
Source: miEAA, miRTarBase mature

microRNAs (1):
- mmu-miR-3065-5p

microRNA set: Agtr1b
